Organism: Homo sapiens
Source: DisGeNET, all sources
Class: Disease or Syndrome

Score below 0.1, mostly text-mined (7):
- CRP (C-reactive protein)
- CSE1L (chromosome segregation 1 like)
- CTNND1 (catenin delta 1)
- GPI (glucose-6-phosphate isomerase)
- ITGA4 (integrin subunit alpha 4)
- BCAR1 (BCAR1 scaffold protein, Cas family member)
- TMX2-CTNND1 (TMX2-CTNND1 readthrough (NMD candidate))

Disease: Cerebral Embolism
UMLS: C0007780
